NKX2-2 (Homo sapiens): relations recorded in MSigDB transcription factor motif sets

NKX2-2 has its expression controlled by AR; ARNT; ATF6; ATP12A; BPTF; CEBPA; CUX1; E4F1; EGR1; EGR2; EGR3; EN1; FOXA1; FOXN1; FOXO1; FOXO4; GTF2A1; GTF2A2; HMX1; HNF1A; HNF4A; IRF8; LEF1; MAF; MAZ.
NKX2-2 has its expression controlled by MSX1; MYC; MYCN; NF1; NKX2-1; PAX4; POU2F1; REPIN1; RREB1; RUNX2; SOX9; SP1; SPI1; SRF; SRY; STAT1; STAT2; STAT5A; TFDP1; VSX1; XBP1; ZBTB18; ZHX2; ZIC1; ZIC2.
NKX2-2 has its expression controlled by ZIC3; ZNF384.